Organism: Homo sapiens
Source: Harmonizome dataset HMDB Metabolites of Enzymes
Set type: metabolite
Association: protein-metabolite associations by manual literature curation
Measurement: association by literature curation

Genes (34):
APOA1, APOA4, APOA5, APOB, APOC3, APOE, CD36, CEL, CES1, CETP, CPT1A, CPT1B, CPT2, DGAT1, DGAT2, LIPA, LIPC, LIPE, LIPF, LIPG, LPL, MGLL, MOGAT1, MOGAT2, MOGAT3,
MTTP, P4HB, PLB1, PNLIP, PNLIPRP1, PNLIPRP2, PNPLA3, PNPLA4, SLC27A1

Gene list: TG(20:1(11Z)/22:1(13Z)/20:5(5Z,8Z,11Z,14Z,17Z))
Link: http://www.hmdb.ca/metabolites/HMDB50562
